# Linear porokeratosis

Organism: Homo sapiens
Source: Enrichr library Rare Diseases GeneRIF ARCHS4 Predictions
Set type: genes associated with a disease
Resource: https://www.ncbi.nlm.nih.gov/gene/about-generif

Genes (200):
PSMD3, P4HB, TMED9, SMG5, PTPN1, RNH1, TM9SF4, EIF4G1, IRAK1, OGFR, LZTR1, PHRF1, AKT1S1, RRBP1, WDR1, SLC15A3, PES1, SEPTIN9, SACK1G, CTU2, UPF1, JMJD8, P2RY11, HGS, GPS1,
CTSB, MFSD12, PRPF19, DHX38, MOGS, SLC16A3, ATAD3A, ISY1-RAB43, GM2A, CYFIP1, PPIF, SRRT, WDR5, LMNB2, SMPD4, MTA2, FLII, SLC39A7, TRIM25, C11orf91, DPP3, TAS1R3, RNF40, TMBIM1, GCN1,
NDOR1, RAB5C, AHCY, DOT1L, E4F1, CALR, CD68, SND1, ABCD1, TAOK2, U2AF2, NFKBIE, CAPG, SRC, ISOC2, GGCX, GATAD2A, BAX, SLC43A3, TSPAN4, DAZAP1, IER3, FHOD1, HDGF, CHPF2,
LRRC59, RAB7B, SRXN1, DDOST, EIF3B, NOMO2, RTEL1, TPD52L2, IRF5, VARS1, LAMP1, SLC4A2, ADRM1, ZNF646, ABHD12, BAG6, DNASE1L2, KHNYN, TICAM1, MAFG, PKM, ACP2, NOP9, BLTP2, SPHK1,
PI4K2A, B3GALT4, SART1, WFIKKN1, CHMP4B, SLC35B2, ZDHHC5, MCRIP2, SMARCD2, NAGLU, CSNK1D, NACC1, ERF, MAN2B1, CTSZ, SUPT6H, LONP1, GAA, STIP1, GPAA1, TRIP10, GRN, GGA3, TSSK5P, ARHGDIA,
VAC14, KHSRP, NOMO1, SZRD1, E2F1, EPOP, DOHH, DPP7, ZBTB12, SETD1A, MST1, SLC38A10, ARFGAP1, GNA15, DCAF15, TIGD5, TRIM28, CH507-9B2.1, AHRR, MGAT1, HM13, CTC-281F24.5, ALYREF, DHX37, CREG1,
INCENP, RCE1, PPP6R1, SDF4, ADCY3, CLUH, KLF16, CARM1, UBE2Z, CTSD, SLC12A4, FSCN2, SLC25A10, ANAPC2, MSLNL, DDX54, EIF4H, FZR1, RNF225, ATXN2L, ABCC1, RTEL1-TNFRSF6B, SURF4, SEC61A1, RAB35,
PTBP1, NOC2L, AP1B1, CLCN7, RABL6, ATXN7L3, CDC37, ACP4, APH1A, OR6L2P, COASY, PIEZO1, GANAB, RAVER1, MYO9B, NCLN, POLD1, MAPKAPK2, VCP, PPAN, HNRNPL, DUS1L, PRKCSH, CCDC71, NECTIN2
